Organism: Bos taurus
Source: Gene Ontology annotations
Aspect: biological process
Evidence codes: IEA electronic annotation; ISS sequence or structural similarity

Genes annotated directly (3):
- CD36 (CD36 molecule (CD36 blood group)): involved in, ISS
- LDLR (low density lipoprotein receptor): involved in, IEA
- LIMA1 (LIM domain and actin binding 1): involved in, IEA

GO term: intestinal cholesterol absorption
Uptake of cholesterol into the blood by absorption from the small intestine.
Identifier: GO:0030299
Parent terms: is a intestinal lipid absorption; part of lipid digestion
